Organism: Dictyostelium discoideum
Source: Gene Ontology annotations
Aspect: biological process
Evidence codes: IBA biological aspect of ancestor

Genes annotated directly: involved in, IBA (5):
- nagD (glycoside hydrolase family 20 protein)
- nagE (glycoside hydrolase family 20 protein)
- nagA (glycoside hydrolase family 20 protein)
- nagC (glycoside hydrolase family 20 protein)
- nagB (glycoside hydrolase family 20 protein)

Further genes annotated to more specific terms (18):
- alyA (hypothetical protein)
- alyB (hypothetical protein)
- alyC (hypothetical protein)
- alyD-1 (hypothetical protein)
- alyD-2 (hypothetical protein)
- cf45-1 (component of the counting factor complex)
- cf50-1 (component of the counting factor complex)
- cf50-2 (component of the counting factor complex)
- DDB_G0274181 (glycoside hydrolase family 25 protein)
- DDB_G0274291 (glycoside hydrolase family 24 protein)
- DDB_G0274831 (glycoside hydrolase family 24 protein)
- DDB_G0276439 (glycoside hydrolase family 25 protein)
- DDB_G0279747 (hypothetical protein)
- DDB_G0285145 (hypothetical protein)
- DDB_G0293492 (glycoside hydrolase family 25 protein)
- DDB_G0293566 (glycoside hydrolase family 25 protein)
- naglu (hypothetical protein)
- pscA (hypothetical protein)

GO term: glycosaminoglycan metabolic process
The chemical reactions and pathways involving glycosaminoglycans, any of a group of linear polysaccharides composed of repeating disaccharide units.
Identifier: GO:0030203
Synonyms: glycosaminoglycan metabolism
Parent terms: is a aminoglycan metabolic process
Child terms with annotated genes: peptidoglycan metabolic process (17); glycosaminoglycan biosynthetic process (1); glycosaminoglycan catabolic process (15)
